muscular septum morphogenesis
Canis lupus familiaris, Gene Ontology annotations

The process in which the muscular septum is generated and organized. The muscular septum is the lower part of the ventricular septum.

Identifier: GO:0003150
Parent terms: is a muscle tissue morphogenesis; part of ventricular septum morphogenesis
Aspect: biological process
Evidence codes: IEA electronic annotation

Genes annotated directly (1):
- HEY2 (hes related family bHLH transcription factor with YRPW motif 2): involved in, IEA
